Organism: Homo sapiens
Source: Probes & Drugs

Targets (7):
- FTL (ferritin light chain): biochemical pActivity 4.8
- HIF1A (hypoxia inducible factor 1 subunit alpha): biochemical pActivity 5.0
- HTT (huntingtin): biochemical pActivity 4.45
- LMNA (lamin A/C): biochemical pActivity 4.6
- MCOLN3 (mucolipin TRP cation channel 3): activator; biochemical pActivity 6.06; cellular pActivity 6.11
- NPSR1 (neuropeptide S receptor 1): biochemical pActivity 5.0
- PIP4K2C (phosphatidylinositol-5-phosphate 4-kinase type 2 gamma): biochemical pActivity 5.52

Compound: SN-1
